# HJURP

Organism: Homo sapiens
Source: miEAA, miRTarBase mature

microRNAs (23):
hsa-miR-671-5p, hsa-miR-6511a-5p, hsa-miR-5690, hsa-miR-298, hsa-miR-4649-3p, hsa-miR-6771-5p, hsa-miR-6720-3p, hsa-miR-192-5p, hsa-miR-1910-3p, hsa-miR-4634, hsa-miR-215-5p, hsa-miR-4478, hsa-miR-1827, hsa-miR-665, hsa-miR-4783-5p, hsa-miR-218-5p, hsa-miR-485-5p, hsa-miR-7977, hsa-miR-7160-5p, hsa-miR-3929, hsa-miR-6884-5p, hsa-miR-1247-3p, hsa-miR-6746-5p
